Organism: Drosophila melanogaster
Source: FlyEnrichr library GO Biological Process GeneRIF Predicted zscore
Set type: genes predicted for the term from their co-expression with genes already linked to it

Genes (70):
Nep4, cry, t, ltl, HDAC6, Adh, Alas, jar, tsl, syd, mino, Amph, Mhcl, Rim2, pug, Gpdh1, Wdr62, Apoltp, AkhR, Dab, svp, Nha2, Gba1b, GluRIIA, PGRP-LC,
Idgf4, SPE, Idh, Iris, nec, tn, Tg, LpR2, mAcon1, Lpin, ACC, sls, D2hgdh, dnr1, Gk1, speck, LpR1, Sap-r, Ncc69, eas, Lk6, mxt, Aldh, stmA, beta-Spec,
Marf, CLIP-190, anchor, if, shot, tim, Dif, CrzR, Spn42Dd, fbl, modSP, whd, dsb, PKD, siz, Desat1, Indy, Acsl, Pi4KIIIalpha, Men

Set: oligosaccharide metabolic process (GO:0009311)
